Organism: Sus scrofa
Source: Gene Ontology annotations
Aspect: molecular function
Evidence codes: IBA biological aspect of ancestor; IEA electronic annotation; ISS sequence or structural similarity

Genes annotated directly (2):
- CCL3L1 (chemokine (C-C motif) ligand 3-like 1): enables, ISS
- VEGFA (vascular endothelial growth factor A): enables, IBA; IEA; ISS

Genes annotated directly: enables, IEA (10):
PDGFB, CCL16, ALKBH1, COLEC10, FGF7, MIF, HGF, CCL2, S100A4, HMGB2

Genes annotated directly: enables, IBA (6):
- LOC110257049 (beta-defensin 130B-like)
- SPAG11 (sperm associated antigen 11)
- DEFB4A (defensin, beta 1)
- PGF (placental growth factor)
- VEGFB (vascular endothelial growth factor B)
- LOC110257188

Genes annotated directly: enables, IBA; IEA (4):
SCG2 VEGFC VEGFD FGF10

Further genes annotated to more specific terms (1):
WNT5A

GO term: chemoattractant activity
Providing the environmental signal that initiates the directed movement of a motile cell or organism towards a higher concentration of that signal.
Identifier: GO:0042056
Parent terms: is a receptor ligand activity
Child terms with annotated genes: chemoattractant activity involved in axon guidance (1)
